# U4/U6 snRNP

Organism: Sus scrofa
Source: Gene Ontology annotations
Aspect: cellular component
Evidence codes: IEA electronic annotation

A ribonucleoprotein complex that contains the extensively base paired small nuclear RNAs U4 and U6, a heptameric ring of Sm proteins associated with U4, the Lsm2-8 heptameric ring complex associated with U6, as well as several proteins that are unique to the U4 snRNP or U6 snRNPs, some of which remain associated with the U4/U6 snRNA both while the U4 snRNP is free or assembled into a series of spliceosomal complexes.

Genes annotated directly (2):
- PRPF4 (pre-mRNA splicing tri-snRNP complex factor PRPF4): part of, IEA
- SART3 (spliceosome associated factor 3, U4/U6 recycling protein): colocalizes with, IEA

Identifier: GO:0071001
Parent terms: is a spliceosomal snRNP complex
